# CDC10

Organism: Saccharomyces cerevisiae
Source: YeastEnrichr library PPI Hubs BioGRID 2018
Set type: interaction partners of the named gene

Genes (51):
AFR1 ARC1 ATG8 ATG9 BNI1 BNI4 BNI5 BUD3 BUD4 CCT3 CCT6 CDC10 CDC11 CDC12 CDC3 CDC37 CDC42 CLA4 CMR1 COQ9 DSN1 GIC1 GIN4 HOF1 HSP104
KCC4 LPD1 MLP2 NAB2 NIS1 PRP6 RAD53 RFA2 RPB3 RVB1 RVB2 RVS161 SAM1 SHS1 SIZ1 SPB4 SPR3 SSB2 SYP1 TIF4631 UBC UBC9 UTP4 VAM6 YDJ1
YPT7
